Organism: Mus musculus
Source: Gene Ontology annotations
Aspect: biological process
Evidence codes: IMP mutant phenotype

Genes annotated directly (1):
- Ext1 (exostosin glycosyltransferase 1): acts upstream of or within, IMP (part of skin development) PMID:25053416

GO term: sweat gland development
The progression of the sweat gland over time, from its formation to the mature structure. Sweat glands secrete an aqueous solution that is used in thermoregulation.
Identifier: GO:0060792
Parent terms: is a gland development
